Organism: Mus musculus
Source: Alliance of Genome Resources curated wild-type expression (part 1 of 4)
Aspect: anatomical structure
Further genes annotated only to more specific terms: 6378

Genes expressed here (2304):
- Srpk1: (TS22, RNA in situ) PMID:14681479
- Crb1: (TS22, RNA in situ) PMID:14681479
- Bmi1: (TS22, RNA in situ) PMID:14681479; (TS25, RNA in situ)
- Ttyh1: (TS22, RNA in situ) PMID:14681479
- Rbm4 (RNA binding motif protein 4): (TS22, RNA in situ) PMID:14681479
- Stc1: (TS21, RNA in situ)
- Aldoc: (TS22, RNA in situ) PMID:14681479
- Ppp2ca: (TS22, RNA in situ) PMID:14681479
- Foxc2: (TS22, RNA in situ) PMID:14681479
- Etl4 (enhancer trap locus 4): (TS19, knock-in reporter) PMID:9706697
- Enoph1: (TS22, RNA in situ) PMID:14681479
- Macrod2: (TS21, RNA in situ)
- Ivl: (TS25, immunohistochemistry) PMID:15371309
- Ilf3: (TS25, RNA in situ)
- Nkx2-4 (NK2 homeobox 4): (TS22, RNA in situ) PMID:14681479
- Cox6c: (TS22, RNA in situ) PMID:14681479
- Arid3a: (TS20, RNA in situ)
- Pde4b: (TS22, RNA in situ) PMID:14681479
- Clybl: (TS22, RNA in situ) PMID:14681479
- Pds5b: (TS22, RNA in situ) PMID:14681479
- Plod2: (TS22, RNA in situ) PMID:14681479
- Ptger4: (TS21, RNA in situ)
- Asl: (TS22, RNA in situ) PMID:14681479
- Ngfr: (TS22, RNA in situ) PMID:14681479
- Hnf4a (hepatic nuclear factor 4, alpha): (TS23, RNA in situ); (TS22, RNA in situ) PMID:14681479
- Lmo1: (TS22, RNA in situ) PMID:14681479
- H2-T11-ps: (TS23, RNA in situ); (TS25, RNA in situ)
- Exo1: (TS21, RNA in situ)
- Runx2: (TS22, RNA in situ) PMID:14681479
- Dlk1: (TS22, RNA in situ) PMID:14681479
- Epha7: (TS22, RNA in situ) PMID:14681479
- Acadvl: (TS22, RNA in situ) PMID:14681479
- Gsx1: (TS22, RNA in situ) PMID:14681479
- Bco1: (TS22, RNA in situ) PMID:14681479
- Dgkg: (TS22, RNA in situ) PMID:14681479
- Cited2: (TS22, RNA in situ) PMID:14681479
- Zfp24: (TS23, RNA in situ) PMID:18096443; (TS19, RNA in situ) PMID:18096443; 3 more
- Ldha: (TS22, RNA in situ) PMID:14681479
- Paqr5: (TS27, RNA in situ)
- Adam12: (TS21, RNA in situ)
- Srrm1: (TS20, RNA in situ)
- Mgst1: (TS22, RNA in situ) PMID:14681479
- Adcy3: (TS22, RNA in situ) PMID:14681479
- Slc22a15 (solute carrier family 22 (organic anion/cation transporter), member 15): (TS22, RNA in situ) PMID:14681479
- Spry2: (TS21, RNA in situ)
- Cox8a: (TS22, RNA in situ) PMID:14681479
- Atp5mc2: (TS22, RNA in situ) PMID:14681479
- Scnn1b: (TS21, RNA in situ); (TS23, RNA in situ)
- Hadh: (TS22, RNA in situ) PMID:14681479
- Adcy1: (TS22, RNA in situ) PMID:14681479
- Sord: (TS23, RNA in situ); (TS28, RNA in situ)
- Hk1: (TS22, RNA in situ) PMID:14681479
- Arx: (TS22, RNA in situ) PMID:14681479
- Rbp1: (TS21, RNA in situ)
- Ly86: (TS21, RNA in situ)
- Rspo3: (TS25, RNA in situ); (TS23, RNA in situ)
- Sox11: (TS22, RNA in situ) PMID:14681479; (TS21, RNA in situ)
- Ctxn3: (TS21, RNA in situ)
- Homer1: (TS22, RNA in situ) PMID:14681479
- Polr3h: (TS22, RNA in situ) PMID:14681479
- Rxrg: (TS19, RNA in situ) PMID:29093497; (TS22, RNA in situ) PMID:14681479
- Axin2: (TS25, RNA in situ); (TS22, RNA in situ); 1 more
- Cnr1: (TS22, RNA in situ) PMID:14681479
- Prdx6b (peroxiredoxin 6B): (TS22, RNA in situ) PMID:14681479
- Elf1: (TS22, RNA in situ) PMID:14681479
- Slc26a7: (TS22, RNA in situ) PMID:14681479
- Pcyox1: (TS22, RNA in situ) PMID:14681479; (TS20, RNA in situ)
- Smad1: (TS22, RNA in situ) PMID:14681479
- Ppox: (TS22, RNA in situ) PMID:14681479
- Gclm: (TS22, RNA in situ) PMID:14681479
- Entpd6: (TS22, RNA in situ) PMID:14681479
- Aldh1a3: (TS22, RNA in situ) PMID:14681479
- Camk2g: (TS22, RNA in situ) PMID:14681479
- Rpn2: (TS22, RNA in situ) PMID:14681479
- Galk1: (TS22, RNA in situ) PMID:14681479
- Nat8f1: (TS23, RNA in situ); (TS28, RNA in situ)
- Snx31: (TS23, RNA in situ) PMID:21267068
- Vps26c: (TS22, RNA in situ) PMID:14681479
- Lims1: (TS20, RNA in situ)
- Ak2: (TS22, RNA in situ) PMID:14681479
- Acss1: (TS22, RNA in situ) PMID:14681479; (TS20, RNA in situ)
- Tbx2: (TS21, RNA in situ)
- Ccn3 (cellular communication network factor 3): (TS22, RNA in situ) PMID:14681479
- Ncbp2: (TS20, RNA in situ)
- Sema3a: (TS22, RNA in situ) PMID:14681479
- Dusp1: (TS22, RNA in situ) PMID:14681479
- Gmppb: (TS22, RNA in situ) PMID:14681479
- Papola: (TS22, RNA in situ) PMID:14681479
- Slc17a3: (TS28, RNA in situ); (TS23, RNA in situ)
- Pla2g4b: (TS22, RNA in situ) PMID:14681479
- Mgat2: (TS22, RNA in situ) PMID:14681479
- Hgf: (TS22, RNA in situ) PMID:14681479
- D16Ertd472e: (TS22, RNA in situ) PMID:14681479
- Slit2: (TS21, RNA in situ); (TS22, RNA in situ) PMID:14681479
- Setd7: (TS22, RNA in situ) PMID:14681479
- Cox6a1 (cytochrome c oxidase subunit 6A1): (TS22, RNA in situ) PMID:14681479
- B230117O15Rik: (TS20, RNA in situ)
- Mgat4a: (TS22, RNA in situ) PMID:14681479
- Itpkb: (TS22, RNA in situ) PMID:14681479
- Maged1: (TS23, RNA in situ) PMID:21267068
- Fbn2: (TS20, RNA in situ)
- Hoxd10: (TS22, RNA in situ) PMID:14681479
- Hapln1: (TS23, RNA in situ); (TS21, RNA in situ)
- Aldob: (TS22, RNA in situ) PMID:14681479
- Selenop: (TS21, RNA in situ)
- Pgam1: (TS22, RNA in situ) PMID:14681479; (TS20, RNA in situ)
- Cox6b1: (TS22, RNA in situ) PMID:14681479
- Ttr: (TS27, RNA in situ); (TS23, RNA in situ); 1 more
- Tgif2: (TS22, RNA in situ) PMID:14681479
- Sox10: (TS25, RNA in situ)
- Efnb3: (TS25, RNA in situ); (TS22, RNA in situ) PMID:14681479
- Pidd1: (TS23, RNA in situ) PMID:21267068
- Sfrp2: (TS22, RNA in situ) PMID:14681479
- Greb1: (TS20, RNA in situ)
- Ascl2: (TS22, RNA in situ) PMID:14681479
- Reln: (TS22, RNA in situ) PMID:14681479
- Acaa1a: (TS22, RNA in situ) PMID:14681479
- Epha8: (TS22, RNA in situ) PMID:14681479
- Fabp3: (TS22, RNA in situ) PMID:14681479
- Eps8l3 (EPS8-like 3): (TS22, RNA in situ) PMID:14681479
- C1qa: (TS20, RNA in situ)
- Os9: (TS22, RNA in situ) PMID:14681479
- Crat: (TS22, RNA in situ) PMID:14681479
- Bmpr1a: (TS22, RNA in situ) PMID:14681479
- Syt2: (TS22, RNA in situ) PMID:14681479
- Atp6v0c: (TS22, RNA in situ) PMID:14681479
- Tes: (TS23, RNA in situ)
- Pou3f2: (TS22, RNA in situ) PMID:14681479
- Slc27a3: (TS22, RNA in situ) PMID:14681479
- Nxn: (TS23, RNA in situ) PMID:21267068
- Id3: (TS23, RNA in situ)
- Sema7a: (TS22, RNA in situ) PMID:14681479
- Cops2: (TS22, RNA in situ) PMID:14681479
- Csrp1: (TS23, RNA in situ); (TS22, RNA in situ) PMID:14681479; 1 more
- Atf6b: (TS22, RNA in situ) PMID:14681479
- Limd2: (TS20, RNA in situ)
- Rad54b: (TS22, RNA in situ) PMID:14681479
- Ctnna2: (TS22, RNA in situ) PMID:14681479
- Slc32a1: (TS23, RNA in situ); (TS22, RNA in situ) PMID:14681479
- Lrrc3: (TS22, RNA in situ) PMID:14681479
- Ror1: (TS22, RNA in situ) PMID:14681479; (TS25, RNA in situ)
- Polr3f (polymerase (RNA) III (DNA directed) polypeptide F): (TS22, RNA in situ) PMID:14681479
- Bach2: (TS23, RNA in situ)
- Dcx: (TS21, RNA in situ)
- Nr3c1: (TS23, RNA in situ)
- Cdh2 (cadherin 2): (TS22, RNA in situ) PMID:14681479
- Napsa: (TS23, RNA in situ); (TS28, RNA in situ)
- Septin7: (TS22, RNA in situ) PMID:14681479
- Scd2: (TS22, RNA in situ) PMID:14681479; (TS20, RNA in situ) PMID:15339983; 1 more
- Trp53bp2: (TS22, RNA in situ) PMID:14681479
- Glb1: (TS22, RNA in situ) PMID:14681479
- Nts: (TS23, RNA in situ)
- Slc37a4: (TS22, RNA in situ) PMID:14681479
- Sms: (TS22, RNA in situ) PMID:14681479
- Phc1: (TS20, RNA in situ); (TS22, RNA in situ) PMID:14681479
- Spdef: (TS22, RNA in situ) PMID:14681479
- Hsd3b4: (TS22, RNA in situ) PMID:14681479
- Svopl: (TS23, RNA in situ); (TS20, RNA in situ)
- Ptdss1: (TS22, RNA in situ) PMID:14681479
- Spast: (TS22, RNA in situ) PMID:14681479
- Canx: (TS21, RNA in situ)
- Cask: (TS22, RNA in situ) PMID:14681479
- Amhr2: (TS23, RNA in situ) PMID:21267068; (TS25, RNA in situ)
- Ccnd2: (TS22, RNA in situ) PMID:14681479
- Islr: (TS23, RNA in situ) PMID:21267068
- Ccdc184: (TS23, RNA in situ)
- Prr5l: (TS23, RNA in situ); (TS27, RNA in situ)
- Cltrn (collectrin, amino acid transport regulator): (TS21, RNA in situ)
- Fgfr4 (fibroblast growth factor receptor 4): (TS22, RNA in situ) PMID:14681479
- Txnrd2 (thioredoxin reductase 2): (TS22, RNA in situ) PMID:14681479
- Pdlim3: (TS23, RNA in situ)
- Aff1 (AF4/FMR2 family, member 1): (TS22, RNA in situ) PMID:14681479
- Dars1: (TS22, RNA in situ) PMID:14681479
- Gabrb1: (TS22, RNA in situ) PMID:14681479
- Hoxd8: (TS21, RNA in situ) PMID:7768176; (TS22, RNA in situ) PMID:14681479
- Ube4b: (TS22, RNA in situ) PMID:14681479
- Cenpf: (TS22, RNA in situ) PMID:14681479
- Aldh18a1: (TS22, RNA in situ) PMID:14681479
- Col4a6: (TS23, RNA in situ) PMID:21267068
- Dlat: (TS22, RNA in situ) PMID:14681479
- Kif13a: (TS19, RNA in situ) PMID:11374900
- Ca13: (TS22, RNA in situ) PMID:14681479
- Irx2: (TS22, RNA in situ) PMID:14681479
- Mfap1b: (TS20, RNA in situ)
- Cep83: (TS21, RNA in situ)
- Rfk: (TS22, RNA in situ) PMID:14681479
- Nars1: (TS22, RNA in situ) PMID:14681479
- Pank3: (TS22, RNA in situ) PMID:14681479
- Scel: (TS23, RNA in situ); (TS27, RNA in situ)
- Mgll: (TS22, RNA in situ) PMID:14681479
- Cdh4: (TS20, RNA in situ); (TS21, RNA in situ); 1 more
- Pisd: (TS22, RNA in situ) PMID:14681479
- Pip4k2a: (TS22, RNA in situ) PMID:14681479
- Rarg: (TS19, RNA in situ) PMID:29093497
- Trhr: (TS22, RNA in situ) PMID:14681479
- 5830407P18Rik: (TS20, RNA in situ)
- Aatf: (TS22, RNA in situ) PMID:14681479
- Pdgfra: (TS22, RNA in situ) PMID:14681479; (TS23, RNA in situ); 1 more
- Plpp2: (TS22, RNA in situ) PMID:14681479
- Plcl2: (TS22, RNA in situ) PMID:14681479
- Ugt2: (TS22, RNA in situ) PMID:14681479
- Ide: (TS21, RNA in situ); (TS22, RNA in situ) PMID:14681479
- Cbfb: (TS22, RNA in situ) PMID:14681479
- Foxi1: (TS22, RNA in situ) PMID:14681479; (TS23, RNA in situ)
- Prpf40a: (TS22, RNA in situ) PMID:14681479
- Twf2: (TS22, RNA in situ) PMID:14681479
- Lhx3: (TS22, RNA in situ) PMID:14681479
- Cpt2: (TS22, RNA in situ) PMID:14681479
- Cck: (TS22, RNA in situ) PMID:14681479
- Kcnj15: (TS22, RNA in situ) PMID:14681479
- Mettl8: (TS23, RNA in situ) PMID:21267068
- Yars1: (TS22, RNA in situ) PMID:14681479
- Gtf2ird1: (TS19, immunohistochemistry) PMID:12971990; (TS20, immunohistochemistry) PMID:12971990; 1 more
- Dusp9: (TS22, RNA in situ) PMID:14681479
- C1galt1: (TS22, RNA in situ) PMID:14681479
- Susd2: (TS23, RNA in situ)
- Csnk2a1: (TS23, immunohistochemistry) PMID:8184654; (TS22, RNA in situ) PMID:14681479; 1 more
- Chodl (chondrolectin): (TS22, RNA in situ) PMID:14681479
- Icmt: (TS22, RNA in situ) PMID:14681479
- Fhl1: (TS22, RNA in situ) PMID:14681479
- Ces2g: (TS22, RNA in situ) PMID:14681479
- Iars1: (TS22, RNA in situ) PMID:14681479
- Rpe: (TS22, RNA in situ) PMID:14681479
- Peg3: (TS23, RNA in situ)
- Lama1: (TS23, RNA in situ) PMID:21267068; (TS20, RNA in situ)
- Abcc4: (TS22, RNA in situ) PMID:14681479
- Lhx1: (TS23, RNA in situ); (TS22, RNA in situ) PMID:14681479; 3 more
- P4ha3 (procollagen-proline, 2-oxoglutarate 4-dioxygenase (proline 4-hydroxylase), alpha polypeptide III): (TS22, RNA in situ) PMID:14681479
- Calb1: (TS22, RNA in situ) PMID:14681479; (TS22, RNA in situ) PMID:22432025
- Ifnar1: (TS22, RNA in situ) PMID:14681479
- Dbt (dihydrolipoamide branched chain transacylase E2): (TS22, RNA in situ) PMID:14681479
- Nr2f1os: (TS21, RNA in situ)
- Cpe: (TS22, RNA in situ) PMID:14681479
- Six6: (TS23, RNA in situ)
- Cad: (TS22, RNA in situ) PMID:14681479
- Cyb5r1: (TS22, RNA in situ) PMID:14681479
- Adcy8: (TS23, RNA in situ)
- Sgpp1: (TS22, RNA in situ) PMID:14681479
- Adarb2 (adenosine deaminase, RNA-specific, B2): (TS22, RNA in situ) PMID:14681479
- Ca11: (TS22, RNA in situ) PMID:14681479
- Ephb6: (TS25, RNA in situ); (TS23, RNA in situ); 1 more
- Dgkz: (TS22, RNA in situ) PMID:14681479
- Lox: (TS22, RNA in situ) PMID:14681479
- Atp6v1g1: (TS22, RNA in situ) PMID:14681479
- Hs6st1: (TS22, RNA in situ) PMID:14681479
- Pold1: (TS22, RNA in situ) PMID:14681479
- Atp5mf: (TS22, RNA in situ) PMID:14681479
- Ascl1: (TS21, RNA in situ); (TS22, RNA in situ) PMID:14681479
- Mapkbp1: (TS22, RNA in situ) PMID:14681479
- Tkt: (TS22, RNA in situ) PMID:14681479
- Ntan1: (TS22, RNA in situ) PMID:14681479
- Tmod3 (tropomodulin 3): (TS22, RNA in situ) PMID:14681479
- Atic: (TS22, RNA in situ) PMID:14681479
- Plod1: (TS22, RNA in situ) PMID:14681479
- Rbm11: (TS22, RNA in situ) PMID:14681479
- Hoxa10: (TS20, RNA in situ); (TS23, RNA in situ); 1 more
- Msx1: (TS25, RNA in situ); (TS20, RNA in situ)
- Stk38 (serine/threonine kinase 38): (TS22, RNA in situ) PMID:14681479
- Fubp3: (TS22, RNA in situ) PMID:14681479
- Anxa11: (TS22, RNA in situ) PMID:14681479
- Gls: (TS22, RNA in situ) PMID:14681479
- Mtcl3: (TS22, RNA in situ) PMID:14681479
- Cyp2b19: (TS22, RNA in situ) PMID:14681479
- Arg1: (TS22, RNA in situ) PMID:14681479
- Syt10: (TS22, RNA in situ) PMID:14681479
- Map3k14: (TS22, RNA in situ) PMID:14681479
- Mybbp1a: (TS22, RNA in situ) PMID:14681479
- Tead2: (TS23, RNA in situ) PMID:21267068
- Prr15l: (TS23, RNA in situ) PMID:21267068
- Cars1: (TS22, RNA in situ) PMID:14681479
- Pld1: (TS22, RNA in situ) PMID:14681479
- Dmgdh: (TS23, RNA in situ)
- Eya1: (TS23, RNA in situ)
- Atp5pb: (TS22, RNA in situ) PMID:14681479
- Chst4: (TS22, RNA in situ) PMID:14681479
- Gsc: (TS22, RNA in situ) PMID:14681479
- Cux1 (cut-like homeobox 1): (TS22, RNA in situ) PMID:14681479
- Nt5c2: (TS22, RNA in situ) PMID:14681479
- Memo1 (mediator of cell motility 1): (TS22, RNA in situ) PMID:14681479
- Ctps1: (TS22, RNA in situ) PMID:14681479
- Grm3: (TS22, RNA in situ) PMID:14681479
- Ndufs5: (TS22, RNA in situ) PMID:14681479
- Actc1: (TS28, RNA in situ); (TS22, RNA in situ) PMID:14681479; 1 more
- Egfl6: (TS21, RNA in situ)
- BG072301: (TS20, RNA in situ) PMID:15339983
- Adad1: (TS23, RNA in situ)
- Ghitm: (TS22, RNA in situ) PMID:14681479
- Npy: (TS23, RNA in situ); (TS21, RNA in situ)
- Satb1: (TS23, RNA in situ); (TS22, RNA in situ) PMID:14681479
- Pipox: (TS22, RNA in situ) PMID:14681479; (TS23, RNA in situ); 1 more
- Pla2g4e (phospholipase A2, group IVE): (TS22, RNA in situ) PMID:14681479
- Zbtb16: (TS22, RNA in situ) PMID:14681479
- Dhh: (TS21, RNA in situ)
- Brca1: (TS22, RNA in situ) PMID:14681479
- Foxa1: (TS24, RNA in situ); (TS25, RNA in situ); 4 more
- Sucla2: (TS22, RNA in situ) PMID:14681479
- Galnt7 (polypeptide N-acetylgalactosaminyltransferase 7): (TS22, RNA in situ) PMID:14681479
- Stag1: (TS22, RNA in situ) PMID:14681479
- Ugt1a6a: (TS22, RNA in situ) PMID:14681479
- 4933409K07Rik: (TS21, RNA in situ)
- Ms4a6b (membrane-spanning 4-domains, subfamily A, member 6B): (TS23, RNA in situ); (TS21, RNA in situ)
- Baz2a: (TS23, RNA in situ); (TS25, RNA in situ)
- Bgn (biglycan): (TS20, RNA in situ)
- Prkar1b: (TS22, RNA in situ) PMID:14681479
- Rrm1: (TS22, RNA in situ) PMID:14681479
- Tpi1: (TS22, RNA in situ) PMID:14681479
- Bdh2: (TS23, RNA in situ); (TS28, RNA in situ); 1 more
- Upk3a: (TS27, RNA in situ); (TS23, RNA in situ); 2 more
- Nr1h4: (TS23, RNA in situ); (TS28, RNA in situ)
- Pax2: (TS22, RNA in situ) PMID:14681479; (TS19, immunohistochemistry) PMID:17435047
- Gpx8: (TS22, RNA in situ) PMID:14681479; (TS23, RNA in situ) PMID:21267068
- 5730407O05Rik: (TS23, RNA in situ)
- Sprr1a: (TS22, RNA in situ) PMID:14681479; (TS28, RNA in situ); 1 more
- Hopx: (TS23, RNA in situ)
- Ddr2: (TS25, RNA in situ); (TS21, RNA in situ)
- Ca2: (TS22, RNA in situ) PMID:14681479
- Pank1: (TS22, RNA in situ) PMID:14681479
- Ube3c: (TS22, RNA in situ) PMID:14681479
- Lpl: (TS22, RNA in situ) PMID:14681479
- Hmgn1: (TS22, RNA in situ) PMID:14681479
- Slc19a1: (TS22, RNA in situ) PMID:14681479
- Pcdh17: (TS22, RNA in situ) PMID:14681479
- Nrtn: (TS22, RNA in situ) PMID:14681479
- Cdh5: (TS22, RNA in situ) PMID:14681479
- Cpz: (TS22, RNA in situ) PMID:14681479
- Gnpnat1: (TS22, RNA in situ) PMID:14681479
- Cd44: (TS25, RNA in situ); (TS27, RNA in situ)
- Dpf3: (TS23, RNA in situ)
- Psat1: (TS22, RNA in situ) PMID:14681479
- Muc15: (TS23, RNA in situ); (TS27, RNA in situ)
- Gfpt1: (TS22, RNA in situ) PMID:14681479
- Glyctk: (TS28, RNA in situ); (TS23, RNA in situ)
- Golm2 (golgi membrane protein 2): (TS21, RNA in situ)
- Pold3 (polymerase (DNA-directed), delta 3, accessory subunit): (TS22, RNA in situ) PMID:14681479
- Wnt7b: (TS22, RNA in situ) PMID:14681479; (TS25, RNA in situ); 1 more
- Vim: (TS17, RT-PCR) PMID:19998061; (TS22, RNA in situ) PMID:14681479
- Cdk4: (TS22, RNA in situ) PMID:14681479
- Gm4258: (TS23, RNA in situ); (TS27, RNA in situ)
- Uqcr10: (TS22, RNA in situ) PMID:14681479
- Mccc1: (TS22, RNA in situ) PMID:14681479
- Zfp503: (TS22, RNA in situ) PMID:14681479
- Slc35f2: (TS22, RNA in situ) PMID:14681479
- Inmt: (TS22, RNA in situ) PMID:14681479
- Adh4: (TS22, RNA in situ) PMID:14681479
- Aass: (TS22, RNA in situ) PMID:14681479
- Col4a1: (TS22, RNA in situ) PMID:14681479
- Tusc3: (TS22, RNA in situ) PMID:14681479
- Hao2: (TS22, RNA in situ) PMID:14681479
- Scd1: (TS22, RNA in situ) PMID:14681479
- Mars1: (TS22, RNA in situ) PMID:14681479
- Pla2g7: (TS22, RNA in situ) PMID:14681479
- Wscd1: (TS23, RNA in situ) PMID:21267068
- Slc5a1: (TS22, RNA in situ) PMID:14681479
- Gpld1: (TS22, RNA in situ) PMID:14681479
- Ak4: (TS22, RNA in situ) PMID:14681479
- Tm7sf3: (TS22, RNA in situ) PMID:14681479
- Olfml3: (TS23, RNA in situ); (TS21, RNA in situ)
- Ndufa10: (TS22, RNA in situ) PMID:14681479
- Pcdh19: (TS20, RNA in situ)
- Gabre: (TS22, RNA in situ) PMID:14681479
- Mbtps1 (membrane-bound transcription factor peptidase, site 1): (TS21, RNA in situ)
- Dlx1: (TS22, RNA in situ) PMID:14681479
- Ache: (TS22, RNA in situ) PMID:14681479
- Pcp4: (TS22, RNA in situ) PMID:14681479
- Pitx3: (TS22, RNA in situ) PMID:14681479
- Ppargc1a: (TS23, RNA in situ)
- Ddc: (TS22, RNA in situ) PMID:14681479
- Adipor2 (adiponectin receptor 2): (TS23, RNA in situ) PMID:15939384
- Man1a: (TS22, RNA in situ) PMID:14681479
- Fmo2: (TS23, RNA in situ); (TS22, RNA in situ) PMID:14681479; 1 more
- Smad5: (TS22, RNA in situ) PMID:14681479
- Prss23 (serine protease 23): (TS21, RNA in situ)
- Cdh1: (TS22, RNA in situ) PMID:14681479; (TS25, RNA in situ); 1 more
- Suclg1: (TS22, RNA in situ) PMID:14681479
- Neo1: (TS22, RNA in situ) PMID:14681479
- Dzip1: (TS20, RNA in situ); (TS21, RNA in situ); 2 more
- Acta1: (TS23, RNA in situ); (TS27, RNA in situ)
- 9130024F11Rik: (TS22, RNA in situ) PMID:14681479
- Rad21: (TS22, RNA in situ) PMID:14681479
- Pklr (pyruvate kinase liver and red blood cell): (TS22, RNA in situ) PMID:14681479
- Man2b1: (TS22, RNA in situ) PMID:14681479
- Gstp2: (TS22, RNA in situ) PMID:14681479
- Nutf2: (TS23, RNA in situ) PMID:21267068
- Got1: (TS22, RNA in situ) PMID:14681479
- Adk: (TS22, RNA in situ) PMID:14681479
- Tsnax (translin-associated factor X): (TS23, RNA in situ) PMID:21267068
- Itga9: (TS21, RNA in situ)
- C2: (TS23, RNA in situ)
- Pparg: (TS22, RNA in situ) PMID:14681479
- Patz1: (TS22, RNA in situ) PMID:14681479
- Hdc: (TS22, RNA in situ) PMID:14681479; (TS28, RNA in situ); 1 more
- Card10: (TS23, RNA in situ) PMID:21267068
- Zfp422: (TS23, RNA in situ) PMID:21267068
- Slc26a1 (solute carrier family 26 (sulfate transporter), member 1): (TS22, RNA in situ) PMID:14681479
- Pnp: (TS22, RNA in situ) PMID:14681479
- Chd2: (TS22, RNA in situ) PMID:14681479
- Rpp25: (TS22, RNA in situ) PMID:14681479
- Gpr176: (TS23, RNA in situ)
- Acsbg1 (acyl-CoA synthetase bubblegum family member 1): (TS22, RNA in situ) PMID:14681479
- Pde7a: (TS22, RNA in situ) PMID:14681479
- Notum: (TS23, RNA in situ) PMID:21267068
- Lamc1: (TS21, RNA in situ); (TS22, RNA in situ) PMID:14681479
- Zfpm1: (TS22, RNA in situ) PMID:14681479
- Cd24a: (TS25, RNA in situ); (TS20, RNA in situ); 4 more
- Cxcl12: (TS22, RNA in situ) PMID:14681479
- Fyttd1: (TS20, RNA in situ)
- Dgat1: (TS22, RNA in situ) PMID:14681479
- Agtr2 (angiotensin II receptor, type 2): (TS20, RNA in situ) PMID:16459152
- Ubr4: (TS22, RNA in situ) PMID:14681479
- Plpp3: (TS22, RNA in situ) PMID:14681479
- Rrm2: (TS22, RNA in situ) PMID:14681479
- Tgm5: (TS23, RNA in situ); (TS21, RNA in situ)
- Gng10: (TS23, RNA in situ) PMID:21267068
- Mthfd1: (TS22, RNA in situ) PMID:14681479
- B3gnt7 (UDP-GlcNAc:betaGal beta-1,3-N-acetylglucosaminyltransferase 7): (TS22, RNA in situ) PMID:14681479
- Arl2bp: (TS20, RNA in situ)
- Msmo1: (TS22, RNA in situ) PMID:14681479
- Lsamp: (TS22, RNA in situ) PMID:14681479
- Msx2: (TS22, RNA in situ) PMID:14681479
- Ptprd: (TS22, RNA in situ) PMID:14681479
- Pigv: (TS22, RNA in situ) PMID:14681479
- Stat5a: (TS22, RNA in situ) PMID:14681479
- Gsdmc2: (TS23, RNA in situ); (TS28, RNA in situ)
- Ptgs2: (TS19, RT-PCR) PMID:9362331
- Hspb8: (TS22, RNA in situ) PMID:14681479
- Pde1a: (TS22, RNA in situ) PMID:14681479
- Ip6k2 (inositol hexaphosphate kinase 2): (TS22, RNA in situ) PMID:14681479
- Marcksl1: (TS22, RNA in situ) PMID:14681479
- Dolpp1: (TS22, RNA in situ) PMID:14681479
- Cox6b2 (cytochrome c oxidase subunit 6B2): (TS22, RNA in situ) PMID:14681479
- Asb4: (TS22, RNA in situ) PMID:14681479
- Atp6v1e1: (TS22, RNA in situ) PMID:14681479
- Gch1: (TS22, RNA in situ) PMID:14681479
- Slc31a1: (TS22, RNA in situ) PMID:14681479
- Chrnb2: (TS22, RNA in situ) PMID:14681479
- Abcc5: (TS22, RNA in situ) PMID:14681479
- Mecp2: (TS22, RNA in situ) PMID:14681479
- Igfbp7: (TS21, RNA in situ)
- Ugt1a2: (TS22, RNA in situ) PMID:14681479
- Aldh6a1: (TS22, RNA in situ) PMID:14681479
- Ugp2: (TS22, RNA in situ) PMID:14681479
- Pde3b: (TS22, RNA in situ) PMID:14681479
- Gnai2: (TS22, RNA in situ) PMID:14681479
- Ndufs1: (TS22, RNA in situ) PMID:14681479
- Tbx20: (TS19, RNA in situ) PMID:11118890
- Rsph1: (TS22, RNA in situ) PMID:14681479
- Enpep: (TS21, RNA in situ)
- Cxxc4 (CXXC finger 4): (TS21, RNA in situ)
- Mal2: (TS20, RNA in situ)
- Jag1: (TS23, RNA in situ); (TS25, RNA in situ); 1 more
- Fam53a: (TS20, RNA in situ)
- Prdx3: (TS22, RNA in situ) PMID:14681479
- Wnt10b: (TS25, RNA in situ); (TS22, RNA in situ) PMID:14681479
- Zfp516: (TS22, RNA in situ) PMID:14681479
- Jade3: (TS22, RNA in situ) PMID:14681479
- Phyh (phytanoyl-CoA hydroxylase): (TS22, RNA in situ) PMID:14681479
- Alg10 (ALG10 alpha-1,2-glucosyltransferase): (TS22, RNA in situ) PMID:14681479
- Cdkn1a: (TS21, RNA in situ); (TS22, RNA in situ) PMID:14681479
- Sbk1: (TS22, RNA in situ) PMID:14681479
- Acad8: (TS22, RNA in situ) PMID:14681479
- Stag2: (TS22, RNA in situ) PMID:14681479
- Gne: (TS22, RNA in situ) PMID:14681479
- Hap1 (huntingtin-associated protein 1): (TS22, RNA in situ) PMID:14681479
- Nf2: (TS22, RNA in situ) PMID:14681479
- Srm: (TS22, RNA in situ) PMID:14681479
- Pfkfb4: (TS22, RNA in situ) PMID:14681479
- Aff3: (TS23, RNA in situ); (TS22, RNA in situ) PMID:14681479; 1 more
- Iqgap2: (TS21, RNA in situ)
- Fzd4: (TS22, RNA in situ) PMID:14681479
- Spcs1: (TS22, RNA in situ) PMID:14681479
- Hmgcs1: (TS22, RNA in situ) PMID:14681479
- Hyls1: (TS20, RNA in situ) PMID:15843405
- Gas1: (TS22, RNA in situ) PMID:14681479
- Iars2: (TS22, RNA in situ) PMID:14681479
- Slc7a8: (TS22, RNA in situ) PMID:14681479; (TS23, RNA in situ) PMID:21267068
- mt-Co3 (cytochrome c oxidase III, mitochondrial): (TS22, RNA in situ) PMID:14681479
- Chst15: (TS22, RNA in situ) PMID:14681479
- Idh2: (TS22, RNA in situ) PMID:14681479
- Ndufa7: (TS22, RNA in situ) PMID:14681479
- Amd2: (TS22, RNA in situ) PMID:14681479
- Adam24: (TS20, RNA in situ)
- Mrps23: (TS21, RNA in situ)
- Ndufb10: (TS22, RNA in situ) PMID:14681479
- Slc25a45: (TS22, RNA in situ) PMID:14681479
- E2f3: (TS22, RNA in situ) PMID:14681479
- 9230104K21Rik: (TS23, RNA in situ)
- Wnt4: (TS25, RNA in situ); (TS19, RNA in situ) PMID:18364260; 3 more
- Col4a2: (TS20, RNA in situ)
- Gfra3: (TS22, RNA in situ) PMID:9452475
- Sdhd (succinate dehydrogenase complex, subunit D, integral membrane protein): (TS22, RNA in situ) PMID:14681479
- Hprt1: (TS22, RNA in situ) PMID:14681479
- Rbms2: (TS20, RNA in situ)
- Runx3: (TS22, RNA in situ) PMID:14681479
- Plxdc2: (TS19, knock-in reporter) PMID:17280871
- Gpam: (TS22, RNA in situ) PMID:14681479
- Dhfr: (TS22, RNA in situ) PMID:14681479
- Tac1: (TS22, RNA in situ) PMID:14681479
- Eaf2: (TS25, RNA in situ)
- Lef1: (TS28, RNA in situ); (TS22, RNA in situ) PMID:14681479; 1 more
- Ska1: (TS21, RNA in situ)
- Stard4: (TS23, RNA in situ)
- Hmbs (hydroxymethylbilane synthase): (TS22, RNA in situ) PMID:14681479
- Mpo: (TS22, RNA in situ) PMID:14681479
- Tfap2b: (TS23, RNA in situ)
- Jund: (TS22, RNA in situ) PMID:14681479
- Plxnc1: (TS22, RNA in situ) PMID:14681479
- Gabrb2: (TS22, RNA in situ) PMID:14681479
- Cdca5: (TS22, RNA in situ) PMID:14681479
- Rufy3 (RUN and FYVE domain containing 3): (TS21, RNA in situ)
- Pold4: (TS22, RNA in situ) PMID:14681479
- Sox15 (SRY (sex determining region Y)-box 15): (TS19, RT-PCR) PMID:12915303
- Cyp2j6: (TS22, RNA in situ) PMID:14681479
- Syncrip: (TS22, RNA in situ) PMID:14681479
- Hsd17b4 (hydroxysteroid (17-beta) dehydrogenase 4): (TS22, RNA in situ) PMID:14681479
- Trim9 (tripartite motif-containing 9): (TS22, RNA in situ) PMID:14681479
- Cmas: (TS22, RNA in situ) PMID:14681479
- Agpat3: (TS22, RNA in situ) PMID:14681479
- Taldo1: (TS22, RNA in situ) PMID:14681479
- Lmo2: (TS22, RNA in situ) PMID:14681479
- Npr2: (TS22, RNA in situ) PMID:14681479
- Nrk: (TS22, RNA in situ) PMID:14681479
- BG072306: (TS20, RNA in situ) PMID:15339983
- Ywhab: (TS20, RNA in situ)
- Mupc: (TS22, RNA in situ) PMID:14681479
- Pura: (TS22, RNA in situ) PMID:14681479
- Tcf21: (TS23, RNA in situ)
- Slc13a1: (TS22, RNA in situ) PMID:14681479
- Epcam: (TS22, RNA in situ) PMID:14681479; (TS23, RNA in situ) PMID:21267068
- Strn4: (TS23, RNA in situ) PMID:21267068
- Sgcg: (TS23, RNA in situ)
- Ldhc: (TS22, RNA in situ) PMID:14681479
- Per2: (TS22, RNA in situ) PMID:14681479
- Mef2c: (TS22, RNA in situ) PMID:14681479
- Slc27a4: (TS22, RNA in situ) PMID:14681479
- Pgk1: (TS23, RNA in situ) PMID:21267068; (TS22, RNA in situ) PMID:14681479
- Sdhc: (TS22, RNA in situ) PMID:14681479
- Mrps17: (TS23, RNA in situ)
- Tbr1: (TS22, RNA in situ) PMID:14681479
- Cbfa2t2: (TS22, RNA in situ) PMID:14681479
- Umod: (TS28, RNA in situ); (TS23, RNA in situ)
- Rbpjl: (TS23, RNA in situ)
- Vdac2: (TS22, RNA in situ) PMID:14681479
- Zfp423: (TS22, RNA in situ) PMID:14681479
- Acot7 (acyl-CoA thioesterase 7): (TS22, RNA in situ) PMID:14681479
- Npepps: (TS22, RNA in situ) PMID:14681479
- Rdh16f2: (TS23, RNA in situ)
- Fgf5: (TS22, RNA in situ) PMID:14681479
- Col9a1: (TS20, RNA in situ); (TS21, RNA in situ)
- Atp1b1: (TS22, RNA in situ) PMID:14681479; (TS23, RNA in situ)
- Nek7: (TS22, RNA in situ) PMID:14681479
- Aco2: (TS22, RNA in situ) PMID:14681479
- C1qbp: (TS20, RNA in situ); (TS23, RNA in situ); 1 more
- Mafg: (TS22, RNA in situ) PMID:14681479
- Sox17: (TS21, RNA in situ)
- Trp53inp1: (TS22, RNA in situ) PMID:14681479
- Ippk: (TS22, RNA in situ) PMID:14681479
- Ackr3: (TS21, RNA in situ)
- Col26a1: (TS23, RNA in situ) PMID:21267068
- Inhba: (TS20, RNA in situ) PMID:7821227
- Gpt: (TS22, RNA in situ) PMID:14681479
- Cnih2: (TS22, RNA in situ) PMID:14681479
- Tmem100: (TS21, RNA in situ); (TS23, RNA in situ); 1 more
- Cat: (TS22, RNA in situ) PMID:14681479
- Pla2g4a: (TS22, RNA in situ) PMID:14681479
- Plcb4: (TS22, RNA in situ) PMID:14681479
- Kpna2: (TS22, RNA in situ) PMID:14681479; (TS20, RNA in situ)
- Jarid2: (TS22, RNA in situ) PMID:14681479
- Itga4: (TS25, RNA in situ); (TS22, RNA in situ) PMID:14681479; 1 more
- Tnc (tenascin C): (TS17, RT-PCR) PMID:19998061
- Cry2: (TS22, RNA in situ) PMID:14681479
- Eno1: (TS22, RNA in situ) PMID:14681479; (TS20, RNA in situ)
- Nt5c3: (TS22, RNA in situ) PMID:14681479
- Por: (TS22, RNA in situ) PMID:14681479
- Glrb: (TS22, RNA in situ) PMID:14681479

Structure: urinary system
Identifier: EMAPA:17366
Parent terms: is a organ system; part of genitourinary system
Child terms with annotated genes: ureteric bud (1134); urorectal septum (13); urinary system mesentery (138); metanephros (7588); metanephric mesenchyme (1186); urogenital sinus (3876); ureter (1648); bladder (3570); urachus (3); urethra of male (2304); cloaca (55); nephric duct, metanephric portion (118); renal artery (38); renal vein (12); renal vasculature (1135); urethral plate (53); urethra of female (1286); urethra (3515); renal arterial system (54); renal venous system (30); pelvic ganglion (331); nerve of urethra (14); developing vasculature of urinary system (1140); urinary system mesenchyme (1330); nerve of urinary system (34); urinary system epithelium (682); common nephric duct (13); tailgut (2); bladder-urethra transition zone (10); lower urinary tract (4901)
